# GI-1

Organism: Homo sapiens
Source: Enrichr library DepMap WG CRISPR Screens Broad CellLines 2019
Set type: genes whose CRISPR knockout reduces the fitness of a cancer cell line
Resource: https://depmap.org/

Genes (324):
AAAS ACD ACSL3 ACTN1 ACTN4 ADAT3 AGO1 AHCYL1 AJM1 ALG12 ANKRD17 APC ARHGAP11A ARID2 ARID3A ARMC5 ARMC6 ASF1B ASPM ATP5F1A B3GAT3 BLOC1S3 BNC1 BOLA2 BPNT1
BRD2 BRD8 BTF3 C16orf96 C19orf25 C19orf67 C3orf38 CARM1 CBFB CBLN1 CCDC106 CCDC43 CDC42EP2 CDC42SE1 CDIN1 CDK12 CDK2AP2 CEP55 CEPT1 CERCAM CHTF18 CHTOP CIP2A CKS1B CLPS
CLRN2 CNEP1R1 CNOT11 COP1 COX6A1 CPD CS CSH2 CTC1 CTDNEP1 CTU1 CYB5R4 CYP27B1 DDA1 DDI2 DDN DDX19B DDX39A DERL2 DET1 DEXI DNAJA1 DNAJB6 DOLPP1 DPH1
DPH2 DPH5 DPY30 DSCC1 E2F1 E2F3 EAF1 EIF2AK4 EIF3J ELOF1 EML2-AS1 ENSA EP300 EPS8L3 EXT1 EXT2 FAAP24 FAM219A FBN3 FBXO42 FBXW8 FCGR1BP FIS1 FMO1 FNDC10
FOSL1 FOXM1 FRG1 FTMT GAB2 GABPB1 GABPB2 GGNBP2 GLRX3 GOLGA2 GOLGA6D GOLGA6L10 GOLGA8R GOLT1B GPATCH8 GPR137 GSK3A GTF2F1 GTF2H2 GTF3C3 H2AC18 H2BC21 HAPLN2 HAUS2 HDAC7
HEATR3 HNRNPUL2 HSD11B1L HSF2 HSP90AA1 IGSF3 INO80B INS INTS12 IRF2BP1 JUN KAT7 KCNA10 KCNK4 KDSR KHSRP KIF20A KIF20B KIF22 KLF1 KMT2A KMT2B KMT2D KMT5A KPNA2
KRTAP10-9 LARP1 LARP4 LCE1E LENG1 LEO1 LIMS1 LIN7C LINC02875 LMNB1 LSM10 LSM14A LTB4R2 LTBP3 MAD2L1BP MAEA MAG MARCHF9 MBD3L2 MCRS1 MDC1 MEAF6 MED16 MED25 MED27
MEMO1 MEX3A MICB MIX23 MMP25 MRGPRE MS4A6A MTF1 MUS81 MYCBP MYG1 NAGLU NBPF15 NFE2L1 NGLY1 NPIPB5 NSD1 NUP50 NXT1 OPA1 OR4A47 OR4N2 OR7G1 OS9 OVGP1
P3H4 PALB2 PARN PDCD6IP PEF1 PHF23 PIAS1 PIGH PIK3CA PLEKHM2 PLEKHN1 POC1A POLE3 POLE4 POLG POLQ POLR1G PPP1R14B PPP4R3A PPP6R3 PRAMEF17 PRAMEF5 PROCA1 PRR15L PRSS50
PSMD9 PTGES3 PTPRU RABL2A RANBP1 RANBP3 RASD2 RCOR2 RFPL4A RFX5 RMND5A RNASEH2A RNASEH2B RNF123 RNF41 RPL13A RPL26L1 RPP25L RUNX2 SACS SAFB SAFB2 SAMD4B SCAF4 SELENBP1
SEMA3F SEPHS1 SEPTIN2 SET SETD5 SGPP1 SLC22A25 SLC25A25 SLC25A28 SLC35B2 SLMAP SMAGP SMG8 SMPD4 SNRPA SOS1 SRRD SSB STIP1 STN1 SUPT3H SYT2 SYVN1 TBC1D28 TBL1XR1
TBP TBX15 TEAD3 TFAP4 THRAP3 TIPRL TMCO6 TMEM167A TMEM201 TMEM9B TMT1A TNFRSF8 TNRC6B TRIM49C TRIR TRMT1 TRMT61A TRNP1 TSHB TUB TUBB4A TULP1 TWF1 TXNDC17 UBE2Z
UBE4B USE1 USP14 UTP6 VAC14 VPS45 VPS4A VTI1B WBP1L WDR83 WDR83OS XRCC1 XYLT2 ZBTB7A ZC3H10 ZDHHC22 ZFR2 ZNF106 ZNF174 ZNF335 ZNF511 ZNF526 ZNF816 ZZZ3
